Organism: Mus musculus
Source: miEAA, miRBase Seed family mature

microRNAs (1):
- mmu-miR-1251-3p

microRNA set: GCUUUGC
